Organism: Rattus norvegicus
Source: miEAA, GO Annotations indirect mature

microRNAs (8):
- rno-miR-1-3p
- rno-miR-135b-5p
- rno-miR-292-5p
- rno-miR-30a-5p
- rno-miR-30e-5p
- rno-miR-378a-3p
- rno-miR-378a-5p
- rno-miR-9a-5p

microRNA set: cellular response to calcium ion (GO:0071277)
